# ZNF224 (zinc finger protein 224)

Organism: Homo sapiens
Source: TFLink, small-scale evidence

Targets (2):
- ALDOA (aldolase, fructose-bisphosphate A): chromatin immunoprecipitation assay, inferred by curator [HTRI, TRRUST]; PMID 16150558, 29087512, 22900683, 17900823
- VDR (vitamin D receptor): inferred by curator [TRRUST]; PMID 29087512, 23362234
